Organism: Sus scrofa
Source: Gene Ontology annotations
Aspect: cellular component
Evidence codes: IBA biological aspect of ancestor; IEA electronic annotation

Genes annotated directly (5):
- BCL9 (BCL9 transcription coactivator): part of, IBA; IEA
- BCL9L (BCL9 like): part of, IBA; IEA
- PYGO1 (pygopus family PHD finger 1): part of, IBA
- TCF7L1 (transcription factor 7 like 1): part of, IBA
- TCF7L2 (transcription factor 7 like 2): part of, IBA

Genes annotated directly: part of, IEA (6):
CTNNB1, LDB1, LEF1, TLE1, TLE3, TLE4

GO term: beta-catenin-TCF complex
A protein complex that contains beta-catenin and a member of the T-cell factor (TCF)/lymphoid enhancer binding factor (LEF) family of transcription factors.
Identifier: GO:1990907
Parent terms: is a RNA polymerase II transcription regulator complex
Child terms with annotated genes: beta-catenin-TCF7L2 complex (2)
